# forebrain morphogenesis

Organism: Rattus norvegicus
Source: Gene Ontology annotations
Aspect: biological process
Evidence codes: ISO sequence orthology; ISS sequence or structural similarity

The process in which the anatomical structures of the forebrain are generated and organized. The forebrain is the anterior of the three primary divisions of the developing chordate brain or the corresponding part of the adult brain (in vertebrates, includes especially the cerebral hemispheres, the thalamus, and the hypothalamus and especially in higher vertebrates is the main control center for sensory and associative information processing, visceral functions, and voluntary motor functions).

Genes annotated directly (5):
- Nf1 (neurofibromin 1): acts upstream of or within, ISO | involved in, ISS
- Pten (phosphatase and tensin homolog): involved in, ISO
- Tuba1a (tubulin, alpha 1A): involved in, ISO
- Smo (smoothened, frizzled class receptor): involved in, ISS; ISO
- Uchl5 (ubiquitin C-terminal hydrolase L5): involved in, ISO

Genes annotated directly: acts upstream of or within, ISO (7):
- Hhex (hematopoietically expressed homeobox)
- Ift88 (intraflagellar transport 88)
- Gak (cyclin G associated kinase)
- Gsx2 (GS homeobox 2)
- Hesx1 (HESX homeobox 1)
- Fgf8 (fibroblast growth factor 8)
- Gdf7 (growth differentiation factor 7)

Further genes annotated to more specific terms (6):
- Duox2 (dual oxidase 2)
- Otx1 (orthodenticle homeobox 1)
- Otx2 (orthodenticle homeobox 2)
- Prop1 (PROP paired-like homeobox 1)
- Sox2 (SRY-box transcription factor 2)
- Wnt5a (Wnt family member 5A)

Identifier: GO:0048853
Synonyms: prosencephalon morphogenesis
Parent terms: is a anatomical structure morphogenesis; part of forebrain development; part of brain morphogenesis
Child terms with annotated genes: diencephalon morphogenesis (6)
